ureteric bud morphogenesis
Canis lupus familiaris, Gene Ontology annotations

The process in which the ureteric bud is generated and organized.

Identifier: GO:0060675
Parent terms: is a mesonephric tubule morphogenesis; part of ureteric bud development
Child terms with annotated genes: branching involved in ureteric bud morphogenesis (7); ureteric bud formation (4); ureteric bud elongation (2)
Aspect: biological process
Evidence codes: IEA electronic annotation; ISS sequence or structural similarity

Genes annotated directly (2):
- PAX8 (paired box 8): involved in, ISS
- WNT11 (Wnt family member 11): involved in, IEA

Further genes annotated to more specific terms (12):
- BMP4 (bone morphogenetic protein 4)
- FGF1 (fibroblast growth factor 1)
- GATA3 (GATA binding protein 3)
- GDNF (glial cell derived neurotrophic factor)
- GREM1 (gremlin 1, DAN family BMP antagonist)
- HS3ST3A1 (heparan sulfate-glucosamine 3-sulfotransferase 3A1)
- KIF26B (kinesin family member 26B)
- LHX1 (LIM homeobox 1)
- LOC489516 (heparan sulfate glucosamine 3-O-sulfotransferase 3B1)
- NOG (noggin)
- PKD2 (polycystin 2, transient receptor potential cation channel)
- WT1 (WT1 transcription factor)
